# TBP-class protein binding

Organism: Homo sapiens
Source: miEAA, miRPathDB GO Molecular function mature

microRNAs (4):
- hsa-miR-130b-3p
- hsa-miR-139-5p
- hsa-miR-3117-3p
- hsa-miR-4666b
